small for gestational age
Homo sapiens, Harmonizome dataset HPO Gene-Disease Associations

Smaller than normal size according to sex and gestational age related norms, defined as a weight below the 10th percentile for the gestational age. (Human Phenotype Ontology, HP_0001518)

Link: http://compbio.charite.de/hpoweb/showterm?id=HP:0001518
Set type: phenotype
Association: gene-phenotype associations by mapping disease genes to disease phenotypes
Measurement: association by data aggregation

Genes (60):
IGHMBP2, TMEM70, MYH3, SKIC3, PTS, PIK3R1, NSUN2, VPS13B, HADHB, SKIC2, ACTB, EPCAM, CCDC8, DOK7, PDHA1, H19, STAMBP, HADHA, TGFB3, SBDS, MTO1, RBBP8, RAPSN, THRB, ORC1,
ERCC3, TSHR, FANCE, NPHS1, GTF2H5, UBR1, HSD11B2, DNM2, MRPS16, KCNJ1, EMG1, ABCC8, POC1A, POR, CUL7, FBXL4, ERCC6, GK, CEP57, ZNF335, BUB1B, COL1A1, KANSL1, GCK, FANCD2,
INSR, ERCC2, SLC12A1, COL1A2, KCNJ11, FANCC, CNTN1, FANCA, FAM111A, INS
